cholesterol 7-alpha-monooxygenase activity
Danio rerio, Gene Ontology annotations

Catalysis of the reaction: cholesterol + O2 + reduced [NADPH--hemoprotein reductase] = 7alpha-hydroxycholesterol + H+ + H2O + oxidized [NADPH--hemoprotein reductase].

Identifier: GO:0008123
Synonyms: cholesterol 7-alpha-hydroxylase activity
Parent terms: is a steroid 7-alpha-hydroxylase activity; is a oxidoreductase activity, acting on paired donors, with incorporation or reduction of molecular oxygen, reduced flavin or flavoprotein as one donor, and incorporation of one atom of oxygen
Aspect: molecular function
Evidence codes: IEA electronic annotation

Genes annotated directly (1):
- cyp7a1 (cytochrome P450 family 7 subfamily A member 1): enables, IEA
